Organism: Homo sapiens
Source: ChEA3 tissue library, other lower GI
Content: genes co-expressed with the factor in samples of this tissue

Co-expressed genes (300):
ATP5F1D, MRPL41, GADD45GIP1, UBXN11, WDR13, HSF1, COQ4, CDK11B, RALY, EDF1, COX5B, SMARCA4, EIF3CL, YJU2B, NDUFV3, SPOUT1, FAAP20, HSPBP1, ABCF1, PI4KB, RUVBL2, TRAPPC5, MIF, HNRNPM, PDAP1,
TCF25, SCAMP4, ID1, LTBR, DDX27, FAM50A, ASPSCR1, TMEM134, PHYHD1, GPS2, CLPTM1L, SYF2, EIF4E2, ZDHHC24, FKBP2, PET100, SURF6, TMA7, WDR83, RBM10, RAD9A, GGA1, ATP5ME, STUB1, PIDD1,
COPE, EMX2, C1orf35, SLC75A1, NDUFA3, MAPK9, MED25, CRIP2, SPPL2B, IGHMBP2, TUBB4B, SLC25A39, RHBDD3, GPX1, PRPF6, PSMG3, GNB2, ZNHIT1, TCOF1, UQCRQ, UBL5, BRD3, NUDC, TPPP3, MRNIP,
GATD1, UQCR10, CPTP, PELP1, CHMP2A, KIF22, FAU, HMG20B, BLOC1S1, CIAO3, RPS15, RPS28, NHERF2, ARFGAP2, DENND6B, NFIC, NEIL1, RAB13, NMT1, SSR4, OTUB1, PSENEN, BSG, CHLSN, TECR,
VPS28, BRD4, BCAP31, EIF2S2, NRDE2, COX4I1, METTL26, SELENOS, POLR2I, POLRMT, ATP5IF1, NAGK, HM13, MRPL52, CRIP1, COX7C, ROMO1, NDUFA2, ELOB, DYNC2I1, FAM234A, TMEM258, DYNC2I2, ABCB8, TELO2,
H2AJ, NPDC1, GTF2F1, ATAD3A, HRAS, SDF2L1, YIPF2, GPX4, GNPTG, ID3, NDUFB10, ARF5, CDK2AP2, GCAT, TBCA, AUP1, CORO1B, XAB2, LRWD1, CCDC174, AURKAIP1, KRTCAP2, EIF5B, CDC37, NR1H2,
SERF2, ERICH1, NDUFA13, OST4, NDUFS8, NDUFB9, DDX56, NDUFS5, ZRSR2, RP11-331G2.6, C19orf25, SELENOW, PQBP1, DDX51, ATP5MF, COX7A2, CISD3, MRPS15, IRF3, ECI1, UQCR11, PSMC3, CETN2, ASCC2, H3-3A,
TIMM44, SHARPIN, AIRIM, WASH6P, MRPS21, CAPN10, RPL36, IFI27, ENKD1, PGLS, KNOP1, ANKRD11, MIEN1, POLR2L, CIB1, COX6B1, RPL36AL, EMC3, EIF3J, PLA2G4B, IDH2, COX6A1, BRICD5, MRPL57, ZNF500,
NELFE, CRELD2, H2AC19, ADRM1, POLR2J3, SERINC2, DYNLRB1, CARS2, SYAP1, MICOS13, GIPC1, MCRS1, SH3BGRL3, LYPLA2, INO80B, CSTB, LDLRAD2, GOLGA2, CIRSR, MRPL55, OCEL1, CAPS, PMS2P1, DYNLL1, PHKG1,
GMPPB, NSUN5P2, PHPT1, DDT, TIMM50, AL928654.7, POLR3H, CENPB, C19orf53, RBM8A, SLC12A9, MRPS26, RPL27A, COMMD4, RAB4B, RP11-449H3.3, ORAI2, TUBGCP2, NME3, SYTL1, SIL1, PSMC5, DPY30, GPR108, BUD23,
NSRP1, CCDC137, CNPY3, U2AF1L4, NAPA, SNRNP35, MESD, MTCO2P22, SSNA1, DALRD3, FASTK, RPS21, RRP1, TMA16, DPM3, EIF1, SNX22, CFDP1, P2RY11, CARHSP1, NDUFB8, TSPO, RFX1, NARF, TMEM219,
OXLD1, CCDC12, COX8A, EIF3C, TMEM208, PPDPF, NDUFV2, LARP1B, MAN1B1, SSU72, BCAT2, SRP14, SART1, PIGQ, PTGES2, UBA52, SUGP1, NDUFC1, NUDT14, MPST, APRT, RPP21, GSTP1, SNU13, RPL38

Transcription factor: E4F1 (E4F transcription factor 1)
